Organism: Xenopus tropicalis
Source: Alliance of Genome Resources disease annotations
Evidence codes: IEA electronic annotation

Associated genes (1):
- deaf1 (DEAF1 transcription factor): implicated via orthology, IEA based on DEAF1 (Hsa)

Disease: Vulto-van Silfout-de Vries syndrome
An autosomal dominant intellectual developmental disorder characterized by delayed psychomotor development, poor expressive speech, and behavioral abnormalities that has material basis in an autosomal dominant mutation of the DEAF1 gene on chromosome 11p15.5.
Identifier: DOID:0070054
Synonyms: autosomal dominant mental retardation 24; autosomal dominant non-syndromic intellectual disability 24; IDDISBAS; intellectual developmental disorder with impaired expressive speech and behavioral abnormalities, with or without seizures; INTELLECTUAL DISABILITY, AUTOSOMAL DOMINANT 24; MRD24
Parent terms: is a autosomal dominant intellectual developmental disorder
